GRM1
Homo sapiens, miEAA, NPInter mature

microRNAs (22):
- hsa-miR-1197
- hsa-miR-130b-3p
- hsa-miR-181a-3p
- hsa-miR-181b-5p
- hsa-miR-181c-3p
- hsa-miR-181d-5p
- hsa-miR-25-3p
- hsa-miR-300
- hsa-miR-301a-3p
- hsa-miR-32-3p
- hsa-miR-323a-3p
- hsa-miR-363-3p
- hsa-miR-367-3p
- hsa-miR-381-3p
- hsa-miR-4262
- hsa-miR-4276
- hsa-miR-494-3p
- hsa-miR-543
- hsa-miR-590-3p
- hsa-miR-873-5p
- hsa-miR-92a-1-5p
- hsa-miR-92b-3p
